Organism: Caenorhabditis elegans
Source: Gene Ontology annotations
Aspect: molecular function
Evidence codes: IBA biological aspect of ancestor; IEA electronic annotation

Genes annotated directly (1):
- cox-15 (EOG090X04TT): enables, IEA; IBA

GO term: heme A synthase activity
Catalysis of the reaction: Fe(II)-heme o + 2 acceptor + H2O = Fe(II)-heme a + 2 acceptor-H2. The conversion of heme o to heme a occcurs by two successive hydroxylations of the methyl group at C8 using water as the oxygen source. The first hydroxylation forms heme i, the second hydroxylation results in an unstable dihydroxymethyl group, which spontaneously dehydrates, resulting in the formyl group of heme A.
Identifier: GO:0120547
Parent terms: is a oxidoreductase activity, acting on CH or CH2 groups
